Gene list: PCI-6A
Species: Homo sapiens
Database: Enrichr library DepMap CRISPR GeneDependency CellLines 2023
Set type: genes whose CRISPR knockout reduces the fitness of a cancer cell line
Resource: https://depmap.org/

Genes (503):
CAB39, TGFBR1, TUBD1, ATIC, PRKAG1, C18ORF21, C1D, AKR1B15, HTRA2, TADA2A, VPS29, CASC3, PFAS, VCF2, SOX2, MAPDA, GFM1, ALG10, DUXA, PPP2R5C, WARS2, LLPH, KLRC2, ICE2, PRPF39,
TPRKB, KRTAP4-9, PIGH, C19orf25, TMEM167A, CACYBP, MAP3K7, HEMK2, IMMT, KMT5B, C1QBP, MRPL58, TNPO1, H2BC17, IQCB1, RAB7A, UBA5, STN1, VEZT, NABP2, WDR76, UCHL5, SELENOK, DYNC1LI1, INTS14,
KRT83, DROSHA, UFL1, MRPS33, MITD1, ZNF641, DRG1, RPL6, INTS10, TAF13, MTERF3, RCOR1, MRPS6, ERCC6L, NSMCE1, ARL1, GALE, BRMS1, AARS2, RPSA, DPPA3, POLE3, RPIA, ATAD5, USP18,
KRT8, SLAMF1, BRIP1, TM7SF2, NUP35, ARHGAP5, CEACAM7, PITRM1, LARS2, FAR2, E2F3, TAF6L, NEMP2, MAPRE1, SSBP3, FIMP1, TDP2, TRMT6, ARHGAP9, H4C3, H2BC26, SNRNP48, RPL13A, NMNAT1, EAF1,
TMX1, MRPL11, CXXC1, H3-4, CACNB3, YIPF5, CBX1, TMEM50B, RNASEK, MATR3, C2orf76, CCDC38, THAP5, H2BC10, ALG5, CSK, PDCL3, MRPS17, DARS2, KRTAP19-6, ITGB1, NAP1L4, LEMD2, DHX35, LAMTOR4,
UFC1, IRAK4, SUMO2, UBE2T, FCGR1A, GPI, ADAM21, NPM1, INTS4, MRPS7, FANCL, ATP23, MRPL42, CENPQ, BRAT1, GSDMA, H4C9, TRMT11, TP53BP1, DAP, KATNBL1, METTL17, RTRAF, ZNHIT1, UXS1,
GAB4, RNF168, MRE11, TEFM, TUBB4B, SNTA1, VPS52, LGI1, UBA6, HIKESHI, MCPH1, GPT2, MRPL16, RBM18, MRPS35, TCEANC2, LCE1F, TRNAU1AP, DHODH, UQCRQ, TXNRD1, PIGW, MAGOHB, KDM8, CCDC51,
RBM7, IER3IP1, BECN1, VPS50, CEP152, HEATR3, CMC1, KIF22, UGP2, PRKRIP1, TMEM230, PIGK, RAB6A, VDAC2, XRCC2, NDE1, EFR3A, PSMB11, SEC62, SETDB1, PIGL, BIRC6, UFM1, SLC25A1, RPL36A,
COA7, COIL, GGNBP2, ODR4, SELENON, TECR, PPP6C, CHD8, UFSP2, HUS1, RPL21, RFTN1, CCNC, FOXN1, EDF1, TMCO6, PARL, MRPL47, WDR36, LIPT1, MED16, H3C3, RBSN, GATB, STARD9,
MTHFD1, FAM91A1, SNAP29, KDSR, CEP97, NAMPT, MRPL3, PGM3, GRHL2, TADA2B, ESCO2, TESK2, ZNF91, EEF1A1, RAB5C, UBE2H, TIMM50, GON4L, LCN8, EGFR, DNAJB11, NCKAP1, ABHD17A, BCL7C, MIPOL1,
TROAP, DCAF6, MOCS2, H4C2, NDUFV1, DSTN, CA5A, RPL23A, THOC6, YPEL1, TRAPPC2L, WRN, ISG15, PIK3R4, LIG4, STX4, PIGS, MIMS1, ATXN10, LARP1, MPI, NME5, DPY30, SLC20A1, SLC25A25,
SLX4, MPPE1, SLC2A1, AURKAIP1, TEN1, JUNB, SLC25A5, WDR73, TIPRL, SNX1, FH, RPL22L1, MRPS18B, RPL35A, CEPT1, EDC4, YTHDF2, UMPS, ISYNA1, RELA, RHOA, H2AC21, KRTAP21-1, GDPD3, HAPLN2,
ADAT3, FUBP1, PEX13, SLC25A38, FAAP24, SCG5, DNAJB6, TWF1, DYNC1LI2, DPM1, TADA3, PDCD6IP, NDUFAF2, MRPL9, ERBB3, MED7, KRTCAP2, ORC3, PTGES3, TDRD10, MRPS25, EMC1, SHC1, MRPS27, ATXN7L3,
WDR70, ARPC2, BNIP3, CAPRIN1, CUL2, RPL15, H3C7, DDX1, RRN3, ZNF559, MPHOSPH6, AK1, KLF5, SSBP1, DHRS3, RMI2, ATG9A, DNLZ, MPDU1, ARL5A, VPS16, GNPNAT1, NME2, GLMN, ZNF511,
HOXC6, GART, SMIM7, CIP2A, KATNB1, LUC7L2, RBBP7, UBE2V1, FRMD5, TRAPPC13, AHCYL1, PPP3CB, SAMD4B, RFK, PPP2R2A, GJA3, POGZ, C11orf68, ASCC3, SHC3, BET1, EHBP1L1, RGS13, H3C4, NRDC,
TOMM70, MED19, ARID2, CCDC137, COASY, RAB35, CAD, ZNF273, MRPS18C, BOLA3, INHBE, BLTP2, PNKP, SPRR1B, BARD1, XAGE3, DEFB129, CTDNEP1, HAPSTR1, SPINK14, CLPB, RAB10, ENO1, TKT, STXBP3,
GRAP, RLIM, TRUB2, PRORP, ATP6V0E1, H2AC7, YWHAZ, TRMT61A, MTIF2, ZDHHC5, VMA21, OVOL1, MED24, MIX23, TOR2A, TMT1A, MRPL1, GTF2I, BIRC2, BTAF1, PFDN4, RPL7L1, TIPARP, NASP, SHLD1,
SLC25A45, DCP2, ANKRD49, PDE6H, HSD17B10, ENTR1, LCE2C, SCYL1, CNOT9, H3C11, PNRC2, NXT1, TOX4, SLC4A7, ASNS, NSMCE2, CYP3A43, NARS2, SLC33A1, RARS2, KRTAP19-7, CSDE1, FPGS, ELOF1, AZI2,
TRMT10C, LPCAT3, PPCS, DEPDC1, BLOC1S6, PARS2, TADA1, OSBPL9, CTC1, RPS10, PTPRC, ARF3, TXNDC9, LCN15, COG2, SCAF4, CYB5R4, EIF4E2, PLAAT5, HENMT1, FADD, SYNCRIP, PSMG1, BRD7, RPS2,
MEMO1, VPS45, QRSL1, SNRPD3, HYAL4, MUC20, RNF212B, COCH, KIF14, AIFM1, DNAJA1, CENPP, PPME1, MAEA, UBE2Q1, ATMIN, RANBP1, SEPHS2, SPAG5, PIK3CA, RBM10, DRICH1, AP3S1, GET1, MED23,
CCP110, DHX29, CDK8
